Organism: Mus musculus
Source: Enrichr library Azimuth 2023
Set type: marker genes of a cell type
Resource: https://azimuth.hubmapconsortium.org/

Genes (9):
Cacng4, Dscam, Epn2, Gm4876, Pdgfra, Ptprz1, Tnr, Vcan, Xylt1

Set: Mouse Motor Cortex-cross-species Cluster-Oligodendrocyte Precursor Cell
